ovarian clear cell carcinoma
Danio rerio, Alliance of Genome Resources disease annotations

An ovarian carcinoma that has material basis in cells with clear cytoplasm and glycogen secreting hob nail cells.

Identifier: DOID:0050934
Parent terms: is a ovarian carcinoma
Evidence codes: IEA electronic annotation

Associated genes (2):
- arid1aa (AT-rich interaction domain 1Aa): implicated via orthology, IEA based on ARID1A (Hsa)
- arid1ab (AT-rich interaction domain 1Ab): implicated via orthology, IEA based on ARID1A (Hsa)
